Human rhinovirus A76 2C
Homo sapiens, Enrichr library Virus-Host PPI P-HIPSTer 2020

Set type: human proteins that interact, or are predicted to interact, with a virus or viral protein
Resource: http://phipster.org/

Genes (24):
ATAD3A, ATM, BRCA1, EP300, FIGNL1, GRB2, H3-4, H3C1, KATNA1, KATNAL2, PSMC1, PSMC4, RAD23B, SKP1, SRC, STAT1, STAT3, TAP2, TERF1, TERF2, TK1, UBC, UQCR10, VCP
